# oxidoreductase activity, acting on the CH-NH2 group of donors

Organism: Nakaseomyces glabratus CBS 138
Source: Gene Ontology annotations
Aspect: molecular function
Evidence codes: IEA electronic annotation

Catalysis of an oxidation-reduction (redox) reaction in which a CH-NH2 group acts as a hydrogen or electron donor and reduces a hydrogen or electron acceptor.

Genes annotated directly (1):
- PDX3 (pyridoxamine-phosphate oxidase PDX3): enables, IEA

Further genes annotated to more specific terms (3):
- CAGL0D00176g
- GDH2 (glutamate dehydrogenase (NAD(+)))
- GLT1 (glutamate synthase (NADH))

Identifier: GO:0016638
Parent terms: is a oxidoreductase activity
Child terms with annotated genes: glutamate synthase activity (1); oxidoreductase activity, acting on the CH-NH2 group of donors, NAD or NADP as acceptor (3)
